Organism: Macaca mulatta
Source: Gene Ontology annotations
Aspect: biological process
Evidence codes: IEA electronic annotation; ISS sequence or structural similarity

Genes annotated directly (1):
- CYP4F11 (cytochrome P450 family 4 subfamily F member 11): involved in, ISS

Genes annotated directly: involved in, IEA (9):
- ADCY2 (adenylate cyclase 2)
- ADCY4 (adenylate cyclase 4)
- ADCY7 (adenylate cyclase 7)
- AQP2 (aquaporin 2)
- PRKAR1A (protein kinase cAMP-dependent type I regulatory subunit alpha)
- PRKAR1B (protein kinase cAMP-dependent type I regulatory subunit beta)
- PRKAR2A (protein kinase cAMP-dependent type II regulatory subunit alpha)
- PRKAR2B (protein kinase cAMP-dependent type II regulatory subunit beta)
- WFS1 (wolframin ER transmembrane glycoprotein)

Further genes annotated to more specific terms (4):
- AQP6 (aquaporin 6)
- AVPR2 (arginine vasopressin receptor 2)
- HAS2 (hyaluronan synthase 2)
- HYAL2 (hyaluronidase 2)

GO term: renal water homeostasis
Renal process involved in the maintenance of an internal steady state of water in the body.
Identifier: GO:0003091
Synonyms: water homeostasis by the renal system
Parent terms: is a renal system process; is a multicellular organismal-level water homeostasis
Child terms with annotated genes: renal water transport (4)
